GO term: negative regulation of D-glucose import across plasma membrane
Species: Sus scrofa
Database: Gene Ontology annotations
Description: Any process that stops, prevents, or reduces the frequency, rate or extent of the import of the hexose monosaccharide glucose into a cell.
Identifier: GO:0046325
Synonyms: down regulation of glucose import; down-regulation of glucose import; downregulation of glucose import; negative regulation of glucose import; negative regulation of glucose uptake
Parent terms: is a negative regulation of D-glucose transmembrane transport; is a regulation of D-glucose import across plasma membrane
Regulates: negatively regulates D-glucose import across plasma membrane
Aspect: biological process
Evidence codes: IEA electronic annotation; ISS sequence or structural similarity

Genes annotated directly (1):
- LEP (leptin): involved in, ISS; IEA

Genes annotated directly: involved in, IEA (6):
- ENPP1 (ectonucleotide pyrophosphatase/phosphodiesterase 1)
- GSK3A (glycogen synthase kinase 3 alpha)
- PID1 (phosphotyrosine interaction domain containing 1)
- GDF1 (growth differentiation factor 1)
- GRB10 (growth factor receptor bound protein 10)
- APPL2 (adaptor protein, phosphotyrosine interacting with PH domain and leucine zipper 2)
